Phenotype: normal nucleosome positioning at stress response genes
Species: Schizosaccharomyces pombe
Database: PomBase single-locus phenotype annotations
Description: A cellular process phenotype observed in the vegetative growth phase of the life cycle in which nucleosome positioning is normal (i.e. indistinguishable from wild type) near the promoter regions of genes that are expressed in response to stress. Nucleosome positioning is the ordering of successions of nucleosomes into regular arrays so that nucleosomes are positioned at defined distances from one another.
Identifier: FYPO:0003813
Synonyms: normal nucleosome positioning at stress response genes during vegetative growth; normal nucleosome spacing at stress response genes
Parent terms: is a normal nucleosome positioning in euchromatin

Genes whose perturbation gives this phenotype (1):
- atf1 (Atf-CREB family transcription factor Atf1): atf1-bZIP (partial_amino_acid_deletion, Not assayed or wild type, quantitative PCR) PMID:25122751
